Organism: Mus musculus
Source: MSigDB 2026.2.Mm, Mammalian Phenotype Ontology

Members (36):
Adrb2, Ager, Atp6v0d2, Ccdc154, Cd47, Cd68, Clcn7, Csf1, Esrra, Farp2, Fndc5, Gab2, Gpr65, Gt(ROSA)26Sor, Hivep3, Ifngr1, Il20ra, Kl, Lrp5, Lrrk1, Nos2, Phex, Plekhm1, Pmepa1, Rab33b,
Rin3, Siglec15, Snx10, Spp1, Src, Syk, Thra, Tmem64, Tnfsf11, Traf6, Tyrobp

Gene list: MP_DECREASED_BONE_RESORPTION
reduced amount of degradation of the organic and inorganic phases of bone by absorption, usually by the abnormal function or number of osteoclasts
Exact source: MP:0004993
